# chr14 100814491 100911213

Organism: Homo sapiens
Source: miEAA, miRBase Cluster precursor

microRNAs (11):
- hsa-mir-432
- hsa-mir-337
- hsa-mir-770
- hsa-mir-433
- hsa-mir-370
- hsa-mir-136
- hsa-mir-431
- hsa-mir-2392
- hsa-mir-493
- hsa-mir-665
- hsa-mir-127
